Organism: Homo sapiens
Source: Probes & Drugs

Targets (4):
- KISS1R (KISS1 receptor): biochemical pActivity 6.08
- MRGPRX1 (MAS related GPR family member X1): cellular pActivity 5.85
- NPFFR1 (neuropeptide FF receptor 1): antagonist; biochemical pActivity 7.2; cellular pActivity 7.2
- NPFFR2 (neuropeptide FF receptor 2): antagonist; biochemical pActivity 7.1; cellular pActivity 7.12

Compound: RF9
